Organism: Homo sapiens
Source: miEAA, GO Annotations indirect mature

microRNAs (50):
hsa-miR-373-3p, hsa-miR-101-5p, hsa-miR-130b-3p, hsa-miR-16-5p, hsa-miR-302a-3p, hsa-miR-874-3p, hsa-miR-215-5p, hsa-miR-34a-5p, hsa-miR-519d-3p, hsa-miR-374b-5p, hsa-miR-520b-3p, hsa-miR-512-3p, hsa-miR-520d-3p, hsa-miR-484, hsa-miR-93-5p, hsa-miR-3177-5p, hsa-miR-143-3p, hsa-miR-3171, hsa-miR-17-5p, hsa-miR-4725-5p, hsa-miR-302b-3p, hsa-miR-520a-3p, hsa-miR-4703-3p, hsa-miR-4691-3p, hsa-miR-519c-3p,
hsa-miR-590-3p, hsa-miR-20b-5p, hsa-miR-10b-5p, hsa-miR-302c-3p, hsa-miR-372-3p, hsa-miR-302e, hsa-miR-7852-3p, hsa-miR-520e-3p, hsa-miR-4708-5p, hsa-miR-302d-3p, hsa-miR-519a-3p, hsa-miR-106b-5p, hsa-miR-4770, hsa-miR-3157-3p, hsa-miR-26b-5p, hsa-miR-519b-3p, hsa-miR-219b-3p, hsa-miR-18b-3p, hsa-miR-6088, hsa-miR-20a-5p, hsa-miR-494-3p, hsa-miR-10a-5p, hsa-miR-520c-3p, hsa-miR-192-5p, hsa-miR-944

microRNA set: CDP biosynthetic process (GO:0046705)
